# Kinome_2108

Organism: Homo sapiens
Source: DSigDB
Evidence: kinase inhibitor profiling, Roche panel

Targets (1):
- FLT1 (fms related receptor tyrosine kinase 1): Ki 0.501187 nM
